ZIC4 (Zic family zinc finger 4)
Homo sapiens, ChEA3 tissue library, hematopoietic

Content: genes co-expressed with the factor in samples of this tissue

Co-expressed genes (300):
KRABD5P1, BPIFA2, RP11-359P18.5, RP11-815J4.5, GTF2IP8, GYG1P2, TAS2R39, RP11-19P22.6, EIF4BP5, RP11-718M20.5, RP11-359P18.6, CALCA, AF241726.2, OR7E41P, SNRPGP20, RP11-1079J22.1, POLR3DP1, CYP4F44P, ANO7, ANKRD18CP, TGM7, MAP1LC3C, PPP1R26P3, RTEL1-TNFRSF6B, ASPHD1,
SYT8, AJ239318.1, DUX4L21, RP11-275O4.4, RP11-424E7.6, AC004866.3, AC007312.3, RP11-178H8.3, ATP6V1G3, RP1-53C18.3, AC009477.7, RP11-1042B17.4, SLC7A15P, AC074375.1, RP11-747H12.1, SSTR5, NPVF, RP11-521A24.1, RP11-289K10.1, MTRNR2L9, AC002075.3, GAREM1, OR8F1P, DAP3P2, SSU72P1,
OR4C49P, RP11-56P9.10, ACSS3, USP9YP23, AP1S2P1, IFNA17, RNF11P2, MARK2P6, RP11-15J23.1, GJA10, RP11-457P14.6, AC105399.2, LA16C-349E11.1, FAM166AP7, RLBP1, DNAJC5G, RP11-34H11.6, KCNS2, RP11-64C12.3, RP11-375N9.2, DEFA5, RP11-554D14.4, RBBP8NL, RP11-98P2.1, KRTAP12-3,
RP11-1H8.4, CYCSP22, FAM187B2P, AC139103.1, CTC-471J1.10, NOL8P1, CCL20, STIM2, RP11-348M3.6, SPANXN2, ARL5AP2, CBLN4, RP11-736K12.1, OR2H5P, FXYD4, OR2T5, NLRP4, CHAT, POLR1B, MAS1L, INPP5F, NXPE1, RP11-349G13.2, RUSC1, IDI2,
CCL3P1, TMPOP1, NEU4, VHLL, GRIA3, RPS24P8, RP11-72M10.5, PRDM15, L34079.2, C1QL1P1, PIK3R1, PPFIA2, RP11-212P7.1, MCC, POLM, OVCA2, RPSAP51, RP11-490P13.2, RARRES2P6, RP11-87O11.1, RP11-738O11.9, DSCAML1, AC130360.7, AP000343.1, RP11-179H18.8,
DHX36, OR4D7P, CEP43, CDY5P, CDY9P, SLC20A1P3, IFT122, RP11-241M13.2, TXNDC17, AC136616.1, BUB1, HMGN1P6, CHKB, GOLGA2P10, RP11-23J9.6, AC005363.9, NOL8, AC110754.3, AC005086.1, AC013429.4, RP11-113D6.3, RP11-553L6.3, ASCL4, MMP10, ACTR3P2,
CDH13, CFHR5, SOCS5P1, C11orf21, TPMTP4, CALHM5, RP3-419C19.3, S100Z, CA5BP1, SVIL, OR10Y1P, MDN1, RPS10P14, STON1-GTF2A1L, RP11-641C17.4, ELOCP19, ZBTB8B, TCEA2, RP11-136I13.1, BARHL2, AC007742.3, ELOCP26, FKBP14, RTP3, IL2,
FOXD4L6, WDR90, RP11-794P6.2, RP11-182E14.1, RNPS1P1, RBM20, AC108448.2, GOLGA6L22, RP11-256K7.1, EPS8L3, LRRC73, DENND2A, SH3GL2, GFM1, OR1X5P, PCDHB16, MTND4P28, TMPRSS12, SERPINA11, USP17L14P, HNRNPLL, ARRDC1, RP11-395C17.1, GPR151, OR4D9,
SCP2D1, RP11-567B20.2, RP5-890O15.3, AC006070.12, CST5, RP11-346K17.3, IGHVIII-13-1, PPP1R10P1, PTF1A, RP11-856M7.8, RP11-614F17.1, CTD-2311B13.10, CTB-179I1.3, GPX8, DEFB119, LL0XNC01-138C3.2, USP17L5, RP13-379L11.3, USP17L27, USP17L28, USP17L29, USP17L30, RP11-760D2.9, MBD4, CCDC93,
RP11-386B13.1, SSUH2, NDUFB4P9, SEPTIN14P4, SLC16A14P1, TM4SF20, TBC1D3P7, FXYD6P1, CTC-325H20.7, PSME4, WEE2, RP11-22N12.2, MRPL57P1, CTD-2114J12.1, LINC01347, AC007562.1, BTBD17, RP11-281O15.5, SAGE2P, RPL35AP30, MTCYBP24, NBPF7P, STS, BCAR1, FRAS1,
HAUS6, CGB7, RP11-364B14.3, ANKRD33, PACRGL, DDX51, TMEM50B, RP11-41L14.1, B3GAT1, FGFR3P6, OR4K16P, GSTM3P2, DPH1, SPRR2A, RP1-188K17.2, GJB4, KRT8P44, WNT9B, CTD-2126E3.5, GMNC, VTA1, NUTM2HP, RP11-393K19.1, VDAC1P8, ARHGAP42P1,
DNAH9, UPP2, DRC10, MBL3P, MFAP3, CLCA2, FRMPD4, RP5-966M1.4, AC004076.7, BNIP3P20, CBX1P3, SLC6A5, MAP3K6, ZNF774, CLUHP4, ACOX2, GOLGA6C, AC004899.3, RP11-219H23.1, RP11-55C6.1, H3P36, PRICKLE3, CLUHP10, PPP1R11P1, SNX29P2
